Organism: Homo sapiens
Source: miEAA, NPInter mature

microRNAs (24):
hsa-miR-561-3p, hsa-miR-138-2-3p, hsa-miR-361-3p, hsa-miR-411-3p, hsa-miR-380-3p, hsa-miR-320a-3p, hsa-miR-320b, hsa-miR-320e, hsa-miR-1236-3p, hsa-miR-320c, hsa-miR-103a-2-5p, hsa-miR-4299, hsa-miR-4328, hsa-miR-320d, hsa-miR-515-3p, hsa-miR-3163, hsa-miR-203a-3p, hsa-miR-548q, hsa-miR-379-3p, hsa-miR-548p, hsa-miR-582-3p, hsa-miR-3160-3p, hsa-miR-519e-3p, hsa-miR-573

microRNA set: CSRP2
